GO term: thioether S-methyltransferase activity
Species: Homo sapiens
Database: Gene Ontology annotations
Description: Catalysis of the reaction: S-adenosyl-L-methionine(1+) + dimethyl sulfide = S-adenosyl-L-homocysteine + trimethylsulfonium.
Identifier: GO:0004790
Parent terms: is a S-methyltransferase activity; is a S-adenosylmethionine-dependent methyltransferase activity
Aspect: molecular function
Evidence codes: IEA electronic annotation

Genes annotated directly (1):
- INMT (indolethylamine N-methyltransferase): enables, IEA
